PLEKHA2 (Homo sapiens): relations recorded in curated interaction databases

PLEKHA2 interacts with ACBD3 (BioGRID) [PMID 33961781]; AHCYL1 (BioGRID) [PMID 33961781]; AHCYL2 (BioGRID) [PMID 33961781]; AP2A1 (BioGRID) [PMID 19786618]; ARHGAP35 (BioGRID) [PMID 33961781]; BANF1 (BioGRID) [PMID 19786618]; BRCA1 (BioGRID) [PMID 33961781]; BRD4 (BioGRID) [PMID 33961781]; CDH1 (BioGRID) [PMID 25468996]; CIAO1 (BioGRID) [PMID 37689310]; CLTC (BioGRID) [PMID 19786618]; CLTCL1 (BioGRID) [PMID 19786618]; COG6 (IntAct/BioGRID) [PMID 32296183]; COPB2 (BioGRID) [PMID 19786618]; CTNNAL1 (BioGRID) [PMID 33961781]; DDB1 (BioGRID) [PMID 19786618]; DLG2 (IntAct/BioGRID) [PMID 32296183]; DLG3 (IntAct/BioGRID) [PMID 32296183]; DMD (BioGRID) [PMID 33961781]; DTNA (BioGRID) [PMID 33961781]; DTNB (BioGRID) [PMID 33961781]; EDRF1 (BioGRID) [PMID 33961781]; EGLN3 (IntAct/BioGRID) [PMID 32296183]; FERMT3 (BioGRID) [PMID 19786618]; FHL5 (IntAct/BioGRID) [PMID 32296183].
PLEKHA2 interacts with GIPC1 (IntAct/BioGRID) [PMID 29467281, 32296183]; GIPC2 (IntAct/BioGRID) [PMID 32296183]; GIPC3 (IntAct/BioGRID) [PMID 32296183]; GOLGA2 (IntAct/BioGRID) [PMID 32296183]; GRB2 (BioGRID) [PMID 19786618]; HLA-DRA (BioGRID) [PMID 19786618]; HNRNPH1 (BioGRID) [PMID 26760575]; HNRNPL (BioGRID) [PMID 28611215]; HSF2BP (IntAct/BioGRID) [PMID 32296183]; JMJD6 (BioGRID) [PMID 33961781]; KANK2 (IntAct/BioGRID) [PMID 32296183]; KPNB1 (BioGRID) [PMID 19786618]; KRAS (BioGRID) [PMID 19786618]; LAMP2 (BioGRID) [PMID 19786618]; LNX1 (IntAct/BioGRID) [PMID 32296183]; M1AP (IntAct/BioGRID) [PMID 32296183]; MCM5 (BioGRID) [PMID 19786618]; MCM7 (BioGRID) [PMID 19786618]; MPDZ (IntAct/BioGRID) [PMID 11802782, 14516276, 33961781]; NHLRC2 (BioGRID) [PMID 30397336]; PLEKHA1 (BioGRID) [PMID 11802782]; PRPSAP2 (BioGRID) [PMID 19786618]; PTPN13 (IntAct/BioGRID) [PMID 14516276]; PTPN6 (BioGRID) [PMID 19786618]; RAB1B (BioGRID) [PMID 19786618].
PLEKHA2 interacts with RAB7A (BioGRID) [PMID 19786618]; RAC2 (BioGRID) [PMID 19786618]; RAD18 (BioGRID) [PMID 33961781]; RALA (BioGRID) [PMID 19786618]; RFTN1 (BioGRID) [PMID 19786618]; RIGI (BioGRID) [PMID 32513696]; RPLP0 (BioGRID) [PMID 19786618]; SEC23A (BioGRID) [PMID 19786618]; SEC24C (BioGRID) [PMID 19786618]; SLC25A4 (BioGRID) [PMID 19786618]; SLC25A5 (BioGRID) [PMID 19786618]; SNRNP200 (BioGRID) [PMID 19786618]; SNRPB2 (BioGRID) [PMID 35271311]; SNTA1 (BioGRID) [PMID 19786618, 33961781]; SNTB1 (BioGRID) [PMID 33961781]; SNTB2 (BioGRID) [PMID 19786618, 33961781]; SNTG1 (IntAct/BioGRID) [PMID 32296183]; SNX27 (BioGRID) [PMID 34315543]; SRSF3 (BioGRID) [PMID 19786618]; TAX1BP1 (BioGRID) [PMID 33545068]; TEPSIN (IntAct/BioGRID) [PMID 32296183]; TNIP2 (BioGRID) [PMID 27609421]; TRIM23 (IntAct/BioGRID) [PMID 32296183]; TRIM25 (BioGRID) [PMID 29117863]; TRIM28 (BioGRID) [PMID 19786618].
PLEKHA2 interacts with TRIM67 (BioGRID) [PMID 36215168]; TUBA8 (BioGRID) [PMID 19786618]; TUBG1 (BioGRID) [PMID 19786618]; TUBGCP2 (BioGRID) [PMID 19786618]; TUBGCP3 (BioGRID) [PMID 19786618]; UBE2Z (BioGRID) [PMID 33961781]; UTRN (BioGRID) [PMID 19786618, 33961781]; VDAC2 (BioGRID) [PMID 19786618]; YWHAB (IntAct/BioGRID) [PMID 36931259]; YWHAE (IntAct/BioGRID) [PMID 35271311, 36931259]; YWHAG (IntAct/BioGRID) [PMID 28514442, 33961781, 36931259]; YWHAH (IntAct/BioGRID) [PMID 19786618, 28514442, 33961781, 36931259]; YWHAQ (IntAct/BioGRID) [PMID 19786618, 36931259]; YWHAZ (IntAct/BioGRID) [PMID 35271311, 36931259].